# wapl (wings apart-like)

Organism: Drosophila melanogaster
Source: GTRD 18.06
Method: at least one ChIP-seq meta-cluster of the factor in the promoter, -1000 to +100 bp from the transcription start site

Bound genes (1063):
Csp, Cln7, bmm, His2Av, rho, CG32071, wb, Acyp, mRpL18, CG42740, phyl, Psc, edl, CG1607, tow, CG9920, CG13912, CG42680, Poc1, Cpr62Ba, LanB2, Alp12, CG10433, CG11563, shn,
Adar, Fatp3, mgl, Sqor, cno, RhoU, Tk, Vsx2, pkaap, tun, Trx2, Mgat2, csw, Reg-2, CG3748, sncRNA:641, CG15536, kek1, Cap-G, pnt, Drak, Nnf1b, Fkbp59, AkhR, CG11961,
CG6271, CG45060, CG5151, sba, kappaTry, CLIP-190, tRNA:Pro-CGG-1-1, Tet, pan, hng3, CG6470, LysB, CG6073, Acsl, bero, Oli, pico, lncRNA:CR45638, ACXD, UQCR-Q, Dpit47, AstC, nemy, plum, CG12075,
otk2, CG8661, dachs, Src64B, CG1354, hppy, CG5767, robo2, SKIP, Mef2, CG10126, Ugt303B2, FBgn0259700, dnd, CG11050, mtd, CSN3, Tm1, CG33626, CG14609, bbg, Pop2, TfIIA-S, lncRNA:CR44539, CG5388,
Aps, glec, HisRS, CG34345, Nepl8, Lim1, tw, pdm3, lncRNA:CR42657, jing, scrib, lncRNA:CR42874, cdi, tRNA:Val-CAC-1-1, pyd, Sik3, CG1927, lbm, Sdc, Phae2, cindr, Ogdh, Actn3, Tb, RhoGAP100F,
Plp, snoRNA:Psi28S-1180, scramb1, mld, so, CG9171, CG13698, Jhbp4, puc, lncRNA:CR45582, CG14545, CG11333, Ppa, FBgn0265180, Nckx30C, CG10600, GstE1, salr, Dmtn, CG13896, ptc, lncRNA:CR44679, cpo, CG13501, CG42238,
CG42500, Snx27, CR33318, CG42306, lncRNA:let7C, caps, CG13192, snoRNA:Psi28S-3342, CG11426, CG5953, Lnpk, tRNA:Leu-CAA-2-3, ovo, Trpm, wcy, CG42663, Serinc, CG6329, snoRNA:185, kibra, Ugt36A1, pigs, Pez, Cln3, Ufl1,
CG3358, lncRNA:CR43650, CG9044, Rab14, par-1, mor, snRNA:U5:63BC, Asator, Gyc76C, Ppox, eIF3d1, dco, CG3638, Appl, p23, lncRNA:CR45117, pxb, AP-2alpha, comm, corto, blw, CG6293, CG5043, Sur-8, toc,
path, dally, mamo, stwl, Pms2, Abd-B, for, CG13077, CG32700, Tis11, fax, Pop4, lncRNA:CR44410, olf413, Cpr, msi, unc-119, sowah, vir-1, tsh, Obp99b, Pcf11, CG13575, Pka-C1, CG33177,
CG12811, Agps, CG9331, HisT, CG6933, Rca1, RpS10a, Vmat, Tim17b1, IFT52, CG9737, rols, Taz, CG34250, tai, chrb, lncRNA:CR45277, CG32812, CG10011, Inx5, Hipk, Alp6, snoRNA:Psi28S-2622, CG10602, FBgn0265625,
RapGAP1, asRNA:CR45806, Fur1, PAN3, Pk34A, CG1943, uzip, Dph3, FucTA, E2f1, Dlg5, CG11123, CG11362, cpx, fz, velo, sick, twz, noc, snRNA:U1:95Ca, Drsl4, CG6959, mub, FBgn0261014, ro,
eag, CG5214, px, lncRNA:CR46206, CG17734, lncRNA:CR44717, CG11828, mthl10, lncRNA:CR45937, Mnt, CG4822, H2.0, CG12617, CG12986, pdgy, Polr1D, Np, CG5180, twe, Myd88, fusl, Xport-A, lncRNA:CR44813, CG11413, Vsx1,
Toll-7, CG43348, Sirt1, Dup99B, Lcp3, side-II, CG43072, CG10283, CG8613, lncRNA:CR45717, mir-iab-8, Hnf4, Raf, RhoGAP92B, MtnA, esn, Mctp, AsnRS, CG33170, spg, Ten-a, kek4, mir-2493, PGRP-SC1b, rgr,
en, CG14321, lncRNA:yar, CG13312, lectin-28C, CCHa2, ena, tRNA:Leu-TAG-1-1, CG11854, vas, Lectin-galC1, Vha16-1, CG43107, nanos, Dscam1, T48, stx, sp3, CG43407, RecQ5, CG43066, cic, mRpS6, GEFmeso, Acsx1R,
Drsl5, lncRNA:CR45684, FBgn0015393, CG14401, Doa, CG34347, rdx, CG34244, tRNA:His-GTG-1-3, CG11334, lncRNA:CR44556, CG2924, CG32024, CG3603, CG42353, E(Pc), CG5455, Spn77Bb, form3, FBgn0260388, CG4293, Samuel, Surf6, salm, tRNA:Thr-AGT-1-4,
Lk6, CG13996, Obp56b, mfr, Fancm, Rala, CG7656, mir-4962, RhoGAP93B, crol, Myc, asRNA:CR45891, ArgRS-m, PRL-1, pzg, RpL37-1, Tak1, lncRNA:CR45183, Cdc6, HmgD, Dh31-R, vers, chn, tRNA:Lys-CTT-1-10, Sap-r,
pnr, tRNA:Pro-AGG-1-1, Aatf, lncRNA:Hsromega, Cat, Mtp, capu, alpha-Man-IIb, BuGZ, slo, tna, FBgn0004364, Exn, Mettl3, CG43954, Polr2I, tRNA:Leu-TAG-1-2, mir-4981, lncRNA:CR44713, EMC5, N, Rbfox1, lncRNA:CR45233, RabGGTa, pen-2,
Egfrap, Septin1, Pde11, IRSp53, SLO2, IM18, RN-tre, sgg, MnM, mir-982, sncRNA:CR43701, lncRNA:CR45340, lncRNA:CR45588, LysP, CG42810, Cyp6a22, CG34457, asRNA:CR46005, VhaAC39-2, Gr97a, CG13216, lncRNA:CR44526, smash, fest, CycB,
CG14662, lncRNA:CR45251, LysS, klar, CG3626, Npc2b, ken, mIF2, lncRNA:CR43911, AANATL7, CG42637, ebi, atos, CG33272, CG33632, fs(1)M3, Socs36E, CG13810, mRpL13, FBgn0039177, heca, CG14810, chif, CG43316, Dyrk2,
ATPsynD, CG3556, CG8500, CG2993, solo, CG43658, Bx, lmgA, CG10947, bab2, Ih, FER, CG1750, CG14186, Naa20B, mir-4949, Pvr, Naxe, lncRNA:CR46006, CheB93b, FBgn0030170, FBgn0265434, Pgk, imd, GCC88,
wake, tRNA:Pro-TGG-1-5, Oatp74D, Tlk, CG9399, CG5521, brat, CG33093, asRNA:CR45281, CG46311, Lcp2, Smr, CG34299, CG42833, CG10939, CG6429, Lap1, Hml, Spn28Db, asRNA:CR44724, Cda5, CG1648, CG14903, drongo, Vps33B,
Dab, Eaf6, ush, asl, CG15517, Fili, mRpS26, asRNA:CR46082, CG7582, Rlip, bib, ftz-f1, Mbs, kuz, lncRNA:CR45339, shg, sr, Pde8, CG11099, CG6428, Snp, CG30380, fal, RpS28a, Jupiter,
CG14621, Lasp, wgn, CG14743, CG8490, snRNP-U1-C, Tdrd3, kug, Tctp, snRNA:U2:34ABb, OXA1L, sea, lncRNA:CR43718, mam, ced-6, S, sli, lncRNA:CR45118, lncRNA:CR45826, tRNA:iMet-CAT-1-5, Eip78C, tRNA:His-GTG-1-2, CG14893, lncRNA:CR44939, CG10731,
asRNA:CR44969, Hel89B, CG33144, Acsx2, CAHbeta, CG1544, l(3)mbn, zfh1, Men-b, Oatp58Dc, CG11885, CG33080, CG1468, CG4459, Cnx99A, CG13692, Gp150, CG32107, BORCS6, dpr2, modSP, mir-4985, CG42342, CG11034, CG7049,
Mpcp2, GXIVsPLA2, CG15025, CG7408, CG17834, Arms, CG8861, CG42268, Afti, CG34253, asRNA:CR45778, lncRNA:CR44831, mei-W68, Fam92, Wdr62, Abp1, CG14073, FBgn0259234, CG30120, CG13707, asRNA:CR43891, Spn, Fas2, Eip63E, mdy,
hid, msn, CG6928, gpp, ttk, CG42788, asRNA:CR45623, otk, mir-34, MFS3, lncRNA:CR45169, osp, ball, CG7011, lncRNA:CR45036, ATPsynC, lncRNA:CR44662, lncRNA:CR44302, wrapper, vri, CG6878, Nepl16, CG14757, Lamtor2, CG13086,
Ugt36F1, CG17681, CG12851, Drp1, lncRNA:CR45936, CG31279, waw, CG10581, lncRNA:CR44361, CG14505, Svil, Sgs3, Nup98-96, nej, CG12974, Oatp30B, lncRNA:CR44727, loco, kek5, NaPi-III, elB, B4, CG6051, Nin, CG42495,
Vm32E, CG31041, luna, Gale, CG7785, Cpr49Ab, sgll, lobo, lncRNA:CR43892, MESR6, CG6023, galectin, CG15283, lncRNA:CR46075, CG14762, Eip74EF, Got2, sut3, Tpst, emp, Gycalpha99B, lncRNA:CR44842, CG8306, pyr, FBgn0265191,
ras, nwk, CG11044, PhKgamma, Prx2, dnc, Dif, lncRNA:CR45643, SREBP, Abl, CG31689, lncRNA:CR44503, CAP, Pal1, Cip4, CG4970, CG43246, CG42711, FBgn0266452, Gnf1, dpr20, Rsbp15, Vha68-2, CG3301, CG42260,
spir, sty, CkIIalpha-i3, CG14947, drl, CG11714, CG43844, Best2, CG31141, Ugt316A1, asRNA:CR45481, psq, CG15754, rho-6, hth, Eip75B, GstZ1, Nelf-A, CG15024, snRNA:U5:34A, lncRNA:CR45284, pk, CG17855, crp, beat-IIIc,
dati, CG7509, CG3009, CG31076, asRNA:CR45924, CG6465, Mi-2, CG8838, lncRNA:CR44458, kirre, FeCH, CG7460, CG9988, atl, srp, Uba1, mir-4968, Ubc6, asRNA:CR45141, spi, CadN, scyl, CG31928, CG14990, SNF4Agamma,
asRNA:CR44375, lace, blot, CG8249, LSm7, lncRNA:CR45354, CG45263, prage, Use1, Axn, Panx, stl, PDZ-GEF, bark, klu, CG4622, CG9018, lbk, CG33453, CG10332, CG11523, unc-5, Tsp66E, CG33278, Meltrin,
asRNA:CR45131, nkd, CG43867, CG13484, lncRNA:CR45939, lncRNA:CR44715, Mob2, spz6, CG10177, Aldh, CG13045, CG13248, lncRNA:CR34044, DPCoAC, GstE10, CG13326, FBgn0032906, E23, htk, Glyp, lncRNA:CR46036, CG30076, tzn, Atpalpha, CG2217,
CG33169, lncRNA:CR46258, CG34054, cpa, SP, Fuca, PGRP-LA, frj, Cyp6a16, Tpi, CG3698, Dad, kay, Eh, CG3337, Mfe2, lncRNA:CR44762, CG33635, lncRNA:CR46110, CG45086, Pgant4, Gint3, Eglp4, lncRNA:CR33963, CG17145,
CG6040, sky, acs, Mes2, CG13689, CG7906, CG5886, Art8, Ufd1, GstD11, CG31626, mir-9374, Rubicon, Nhe3, disco-r, CG4860, nolo, Sfxn2, ast, asRNA:CR46067, CG14196, dlp, ec, Galphaq, CG46339,
Girdin, Sbds, lncRNA:CR43785, CG4949, asRNA:CR45663, asRNA:ASTR, retm, Gycbeta100B, Rgk1, CG18418, shot, cib, lncRNA:CR13130, tRNA:iMet-CAT-1-4, egh, CG34033, CG12054, mtSSB, LRP1, Pka-C3, CG9485, Men, eIF2beta, Galphai, Bub1,
asRNA:CR45802, TfIIS, Myo31DF, alph, dbr, Mur11Da, CG11456, lncRNA:CR45297, jp, NK7.1, HmgZ, Pits, vvl, Mtpalpha, CG5250, COX5B, CG9344, nerfin-1, CG13002, lncRNA:CR44833, CG10232, NijB, CG10038, jdp, CG11779,
rtv, Lrch, emc, Adf1, FBgn0263039, Nup205, Su(z)2, FBgn0014002, HDAC1, lncRNA:CR46198, mir-303, CG6602, alphaKap4, Shrm, CG14710, CG14355, CG3104, CanB, CG9449, Hn, lncRNA:CR45327, gudu, mtgo, CG7394, lncRNA:CR44714,
CG6195, lncRNA:CR43857, CG4476, Oat, Mp, Edg84A, CG34005, Diap1, CG13170, CG15629, CG43147, Alg3, RpS21, bcd, nrv2, CG6966, CG5828, Frl, lncRNA:CR44999, GstE2, lncRNA:CR44034, CG12236, lncRNA:CR43963, CG1239, Dp1,
CG9380, Kdm2, CG2246, ITP, bbx, CG17544, Cpr47Ee, sals, CG13085, InR, CG43315, lncRNA:CR44763, siz, RhoGEF3, lncRNA:CR45962, CG12520, ASPP, CG11444, CG2082, Syn2, CG13917, Trim9, CG5674, CG32301, CG4041,
RpS7, E(spl)m3-HLH, mir-9385, CG14434, MESR3, Sar1, CG31021, simj, ed, Snoo, l(2)34Fd, CG16903, Apc, kmr, lncRNA:CR44284, CG6094, CG3919, snRNA:U4:39B, Hgsnat, Zw, stc, Dlic, spn-B, CG30089, CR45033,
CG2865, lncRNA:CR44133, lmgB, CG9932, Dll, CG9030, CG34210, CG30377, CG8635, lncRNA:CR44299, CG2790, NLaz, snRNA:U2:34ABc, lncRNA:CR43644, CG43169, CG13949, SmydA-8, lncRNA:CR44994, Rtnl1, dnt, CrebB, nxf4, mud, Irk3, Zip71B,
CG6421, st, CG6345, Xport-B, CG7120, CG5149, Eglp1, Anp, br, Gdap2, CG14400, Pax, lncRNA:CR44986
